Organism: Mus musculus
Source: TFLink, small- and large-scale evidence (part 2 of 4)

Targets, continued:
Eif4e3 Eif4ebp1 Eif4ebp2 Eif4ebp3 Eif4enif1 Eif4g1 Eif4g2 Eif4g3 Eif4h Eif5 Eif5a Eif5a2 Eif5b Eif6 Eipr1 Elac1 Elac2 Elane Elapor1 Elapor2 Elavl1 Elavl2 Elavl4 Elf1 Elf2
Elf3 Elf4 Elf5 Elk1 Elk3 Elk4 Ell Ell2 Ell3 Elmo1 Elmo2 Elmo3 Elmod2 Elmod3 Eloa Elob Eloc Elof1 Elovl1 Elovl2 Elovl4 Elovl5 Elovl6 Elovl7 Elp1
Elp2 Elp3 Elp4 Elp5 Elp6 Emb Emc1 Emc10 Emc2 Emc3 Emc4 Emc7 Emc8 Emc9 Emd Eme1 Eme2 Emg1 Emilin1 Emilin2 Emilin3 Eml2 Eml3 Eml4 Eml5
Eml6 Emp1 Emp3 Emsy En2 Enah Enam Enc1 Endod1 Endog Endou Endov Eng Engase Enho Enkd1 Enkur Eno1 Eno2 Eno4 Enoph1 Enox1 Enox2 Enpep Enpp1
Enpp5 Enpp6 Ensa Enthd1 Entpd1 Entpd3 Entpd5 Entpd6 Entpd7 Entr1 Entrep2 Entrep3 Eny2 Eogt Eomes Ep300 Ep400 Epas1 Epb41 Epb41l1 Epb41l2 Epb41l4b Epb41l5 Epc1 Epc2
Epg5 Epgn Epha2 Epha5 Epha6 Epha7 Ephb2 Ephb3 Ephb6 Ephx4 Epm2aip1 Epn1 Epn2 Epo Epop Epor Eprs1 Eps15 Eps15l1 Eps8 Eps8l2 Eps8l3 Epsti1 Epyc Eqtn
Eral1 Erap1 Erbb3 Erbb4 Erbin Erc1 Ercc1 Ercc2 Ercc3 Ercc4 Ercc5 Ercc6 Ercc6l Ercc6l2 Ercc8 Ereg Erg28 Ergic1 Ergic2 Ergic3 Erh Eri1 Eri2 Eri3 Erich1
Erich3 Erich6 Erich6b Erlec1 Erlin1 Erlin2 Erln Ermn Ermp1 Ern1 Ero1a Ero1b Erp29 Erp44 Errfi1 Esam Esco1 Esco2 Esd Esf1 Esp23 Esp31 Esp36 Esp4 Esp6
Esp8 Espl1 Espn Esr1 Esr2 Esrp1 Esrra Esrrb Esrrg Ess2 Esyt1 Esyt2 Etaa1 Etf1 Etfa Etfb Etfbkmt Etfdh Etfrf1 Ethe1 Etl4 Etnk1 Ets1 Ets2 Etv1
Etv3 Etv4 Etv5 Etv6 Evc Evi2a Evi2b Evi5 Evi5l Evl Evpl Ewsr1 Exd1 Exd2 Exo1 Exo5 Exoc1 Exoc2 Exoc3 Exoc3l4 Exoc4 Exoc5 Exoc6 Exoc6b Exoc7
Exoc8 Exog Exosc1 Exosc10 Exosc2 Exosc3 Exosc4 Exosc5 Exosc7 Exosc8 Exosc9 Exph5 Ext1 Ext2 Extl1 Extl2 Extl3 Eya1 Eya2 Eya3 Eya4 Ezh1 Ezh2 Ezr F10
F11r F13a1 F13b F2r F2rl2 F3 F5 F8 F830016B08Rik F830045P16Rik F8a Fa2h Faah Faap100 Faap20 Faap24 Fabp12 Fabp2 Fabp4 Fabp5 Fabp9 Fadd Fads1 Fads2b Fads3
Fads6 Faf1 Faf2 Fah Fahd1 Fahd2a Faim Fam107a Fam107b Fam110a Fam110b Fam111a Fam114a1 Fam114a2 Fam117a Fam117b Fam120a Fam120b Fam120c Fam124a Fam124b Fam131a Fam131b Fam133b Fam135a
Fam13a Fam13b Fam13c Fam149a Fam149b Fam151b Fam161a Fam161b Fam162a Fam162b Fam167b Fam168a Fam168b Fam169a Fam169b Fam170a Fam171a2 Fam171b Fam174a Fam174c Fam178b Fam184a Fam185a Fam186a Fam187a
Fam187b Fam193a Fam193b Fam204a Fam20a Fam20b Fam20c Fam216a Fam217b Fam219a Fam219b Fam220a Fam221a Fam221b Fam222a Fam222b Fam227a Fam227b Fam228b Fam229b Fam234a Fam234b Fam240a Fam241b Fam32a
Fam3a Fam3c Fam43a Fam47e Fam50a Fam50b Fam53a Fam53b Fam53c Fam72a Fam76a Fam76b Fam78a Fam78b Fam81a Fam89a Fam89b Fam8a1 Fam90a1b Fam91a1 Fam98a Fam98b Fam98c Fan1 Fanca
Fancb Fancc Fancd2 Fancf Fancg Fanci Fancl Fancm Fank1 Fap Far1 Farp1 Farp2 Fars2 Farsa Farsb Fas Fasl Fastk Fastkd1 Fastkd2 Fastkd3 Fastkd5 Fate1 Fau
Fbf1 Fbh1 Fbl Fblim1 Fbln1 Fbp2 Fbrsl1 Fbxl12 Fbxl13 Fbxl14 Fbxl15 Fbxl17 Fbxl18 Fbxl19 Fbxl2 Fbxl20 Fbxl21 Fbxl3 Fbxl4 Fbxl5 Fbxl6 Fbxl8 Fbxl9 Fbxo10 Fbxo11
Fbxo17 Fbxo21 Fbxo22 Fbxo24 Fbxo25 Fbxo27 Fbxo28 Fbxo3 Fbxo30 Fbxo31 Fbxo32 Fbxo33 Fbxo34 Fbxo36 Fbxo38 Fbxo4 Fbxo40 Fbxo42 Fbxo45 Fbxo46 Fbxo47 Fbxo48 Fbxo5 Fbxo6 Fbxo7
Fbxo8 Fbxo9 Fbxw10 Fbxw11 Fbxw15 Fbxw17 Fbxw18 Fbxw2 Fbxw22 Fbxw27 Fbxw4 Fbxw5 Fbxw7 Fbxw8 Fbxw9 Fcamr Fcer1g Fcer2a Fcf1 Fcgbpl1 Fcgr1 Fcgr2b Fcgr3 Fcgr4 Fcgrt
Fcho1 Fcho2 Fchsd1 Fchsd2 Fcmr Fcna Fcor Fcrl1 Fcrl2 Fcrl5 Fcrlb Fcsk Fdft1 Fdps Fdx1 Fdx2 Fdxacb1 Fdxr Fech Fem1a Fem1b Fem1c Fen1 Fer Fer1l4
Fer1l5 Fer1l6 Fermt1 Fermt3 Ferry3 Fes Fetub Fev Fez1 Fez2 Ffar2 Fga Fgd1 Fgd2 Fgd3 Fgd4 Fgd5 Fgd6 Fgf1 Fgf10 Fgf13 Fgf18 Fgf20 Fgf23 Fgf9
Fgfbp1 Fgfbp3 Fgfr1 Fgfr1op2 Fgfr2 Fgfr4 Fgfrl1 Fggy Fgl2 Fgr Fh1 Fhad1 Fhdc1 Fhip1b Fhip2a Fhit Fhl2 Fhl3 Fhl4 Fhod1 Fibin Fibp Ficd Fig4 Fignl1
Fignl2 Filip1 Filip1l Fimp1 Fip1l1 Fis1 Fitm2 Fiz1 Fjx1 Fkbp14 Fkbp15 Fkbp1a Fkbp2 Fkbp3 Fkbp4 Fkbp5 Fkbp7 Fkbp8 Fkbpl Fkrp Fktn Flacc1 Flad1 Flcn Flg2
Fli1 Flii Flna Flnb Flot1 Flrt2 Flrt3 Flt1 Flt3l Flt4 Flvcr1 Flvcr2 Flywch1 Flywch2 Fmc1 Fmn1 Fmnl1 Fmnl2 Fmnl3 Fmo2 Fmo4 Fmo5 Fmod Fmr1 Fn1
Fn3k Fn3krp Fnbp1 Fnbp1l Fnbp4 Fndc1 Fndc11 Fndc3a Fndc3b Fndc4 Fndc7 Fnip1 Fnip2 Fnta Fntb Focad Folr1 Folr2 Fos Fosb Fosl1 Fosl2 Foxa1 Foxa2 Foxa3
Foxb1 Foxb2 Foxc2 Foxd2 Foxi3 Foxj1 Foxj2 Foxj3 Foxk1 Foxk2 Foxm1 Foxn2 Foxn3 Foxo1 Foxo3 Foxo4 Foxo6 Foxp1 Foxp3 Foxp4 Foxq1 Foxred1 Foxred2 Foxs1 Fpgs
Fpgt Fpr-rs7 Fpr1 Fpr2 Fpr3 Fra10ac1 Fras1 Frat1 Frat2 Frem1 Frem2 Frg1 Frg2f1 Frmd3 Frmd4a Frmd4b Frmd5 Frmd6 Frmpd4 Frrs1 Frs2 Frs3 Fry Fryl Frzb
Fscn1 Fscn3 Fsd1l Fshb Fsip1 Fsip2l Fstl1 Fstl3 Fstl5 Ftdc2 Fth1 Ftl1 Ftl1-ps1 Fto Ftsj1 Ftsj3 Fubp1 Fubp3 Fuca1 Fuca2 Fundc1 Fundc2 Fundc2b Fuom Furin
Fus Fut10 Fut4 Fut7 Fut8 Fuz Fv1 Fxn Fxr1 Fxr2 Fxyd4 Fxyd5 Fxyd6 Fyb1 Fyco1 Fyn Fyttd1 Fzd2 Fzd3 Fzd4 Fzd7 Fzd9 Fzr1 G2e3 G3bp1
G3bp2 G430095P16Rik G6pc2 G6pc3 G6pd2 G6pdx Gaa Gab2 Gab3 Gabarap Gabarapl1 Gabarapl2 Gabbr1 Gabbr2 Gabpa Gabpb1 Gabpb2 Gabra2 Gabrb1 Gabrd Gad2 Gadd45a Gadd45b Gadd45g Gadd45gip1
Gak Gal3st1 Gal3st4 Galc Gale Galk1 Galk2 Galm Galns Galnt1 Galnt10 Galnt11 Galnt13 Galnt14 Galnt2 Galnt3 Galnt4 Galnt5 Galnt6 Galnt7 Galnt9 Galp Galr2 Galr3 Galt
Gamt Gan Ganab Ganc Gap43 Gapdh Gapt Gapvd1 Gar1 Garem1 Garin1a Garin1b Garin3 Garin5a Garnl3 Garre1 Gars1 Gart Gas2 Gas2l1 Gas2l2 Gas2l3 Gas7 Gask1a Gask1b
Gast Gata1 Gata3 Gata3un Gata5 Gatad1 Gatad2a Gatad2b Gatb Gatc Gatd1 Gatd3a Gatm Gba1 Gba2 Gbe1 Gbf1 Gbgt1 Gbp10 Gbp11 Gbp2 Gbp2b Gbp4 Gbp5 Gbp6
Gbp7 Gbp8 Gbp9 Gbx2 Gc Gca Gcat Gcc1 Gcc2 Gcdh Gcfc2 Gch1 Gck Gckr Gclc Gclm Gcn1 Gcnt1 Gcnt2 Gcnt4 Gcsh Gda Gdap1 Gdap1l1 Gdap2
Gde1 Gdf15 Gdf7 Gdf9 Gdi1 Gdi2 Gdnf Gdpd2 Gdpd3 Gdpd4 Gdpd5 Gdpgp1 Gem Gemin2 Gemin4 Gemin5 Gemin6 Gemin7 Gemin8 Gen1 Get1 Get3 Get4 Gfap Gfer
Gfi1 Gfi1b Gfm1 Gfm2 Gfod1 Gfod2 Gfpt1 Gfpt2 Gfra1 Gfus Gga1 Gga2 Gga3 Ggact Ggct Ggh Ggn Ggnbp1 Ggnbp2 Ggps1 Ggt1 Ggt5 Ggt6 Ggt7 Ggta1
Gh Ghdc Ghitm Ghr Ghrh Ghsr Gid4 Gid8 Gigyf2 Gimap1 Gimap3 Gimap4 Gimap5 Gimap6 Gimap7 Gimap8 Gimap9 Gimd1 Gin1 Ginm1 Gins1 Gins2 Gins3 Gins4 Gipc1
Gipc2 Gipc3 Git1 Git2 Gja1 Gja5 Gjb3 Gjc1 Gjd4 Gk Gk5 Gkn3 Gla Glb1 Glb1l Glcci1 Glce Gle1 Glg1 Gli1 Glipr1 Glipr1l1 Glipr2 Glis2 Glis3
Glmn Glmp Glo1 Glod4 Glp2r Glra3 Glrb Glrp1 Glrx Glrx2 Glrx3 Glrx5 Gls Gls2 Glt1d1 Glt28d2 Glt6d2 Glt8d1 Glt8d2 Gltpd2 Glud1 Glul Glyctk Glyr1 Gm10160
Gm10190 Gm10277 Gm10300 Gm10308 Gm10382 Gm10384 Gm10392 Gm10428 Gm10549 Gm10642 Gm10643 Gm10644 Gm10645 Gm10699 Gm10715 Gm10717 Gm10718 Gm10719 Gm10720 Gm10722 Gm10735 Gm10762 Gm10778 Gm10800 Gm10837
Gm10840 Gm10941 Gm10959 Gm10961 Gm11037 Gm11042 Gm11099 Gm1110 Gm11110 Gm11111 Gm11115 Gm11146 Gm11168 Gm11172 Gm11175 Gm11444 Gm11541 Gm11992 Gm12185 Gm12258 Gm12353 Gm13043 Gm13090 Gm13199 Gm13547
Gm14214 Gm14326 Gm14401 Gm14403 Gm14496 Gm14548 Gm15128 Gm15446 Gm15557 Gm1587 Gm16181 Gm16253 Gm17268 Gm17324 Gm17332 Gm17349 Gm17402 Gm17409 Gm17416 Gm17535 Gm17604 Gm19426 Gm19684 Gm19965 Gm20390
Gm20403 Gm20422 Gm20431 Gm20441 Gm20449 Gm20458 Gm20479 Gm20489 Gm20503 Gm20517 Gm20521 Gm20604 Gm20661 Gm20662 Gm20671 Gm20695 Gm20696 Gm20715 Gm20821 Gm21028 Gm21060 Gm21738 Gm2174 Gm21886 Gm21903
Gm21905 Gm21969 Gm21972 Gm21974 Gm21976 Gm21981 Gm21985 Gm21992 Gm2381 Gm26566 Gm26596 Gm266 Gm2663 Gm26741 Gm26897 Gm26920 Gm26938 Gm26965 Gm27021 Gm27029 Gm28036 Gm28041 Gm28042 Gm28043 Gm28044
Gm28047 Gm28051 Gm28053 Gm28305 Gm28557 Gm28778 Gm29094 Gm29394 Gm29427 Gm29609 Gm2a Gm3086 Gm3336 Gm3604 Gm3625 Gm37240 Gm37389 Gm37988 Gm38119 Gm4131 Gm42420 Gm42421 Gm42669 Gm42674 Gm42688
Gm42791 Gm42878 Gm42957 Gm43191 Gm43302 Gm43518 Gm43552 Gm43720 Gm43738 Gm44501 Gm44503 Gm4491 Gm4841 Gm4847 Gm4924 Gm49342 Gm49486 Gm4952 Gm5111 Gm5113 Gm5127 Gm5141 Gm5148 Gm5150 Gm525
Gm527 Gm5431 Gm5444 Gm5447 Gm5464 Gm5475 Gm5617 Gm5901 Gm5916 Gm6034 Gm6569 Gm6658 Gm6793 Gm6871 Gm6899 Gm7008 Gm7694 Gm8113 Gm8369 Gm8439 Gm9376 Gm973 Gm9776 Gm9817 Gm9821
Gm9903 Gm9936 Gm9944 Gm9949 Gm9958 Gm9978 Gmcl1 Gmds Gmeb1 Gmeb2 Gmfb Gmfg Gmip Gmnn Gmppa Gmppb Gmpr Gmpr2 Gmps Gna11 Gna12 Gna13 Gna14 Gna15 Gnai2
Gnai3 Gnal Gnaq Gnas Gnat1 Gnat2 Gnat3 Gnaz Gnb1 Gnb2 Gnb3 Gnb4 Gne Gng10 Gng11 Gng12 Gng2 Gng3 Gng4 Gng5 Gng7 Gngt2 Gnl2 Gnl3 Gnl3l
Gnpat Gnpda1 Gnpda2 Gnpnat1 Gnptab Gnptg Gnrhr Gns Golga1 Golga2 Golga3 Golga4 Golga5 Golga7 Golgb1 Golim4 Golm2 Golph3 Golph3l Golt1b Gon4l Gon7 Gopc Gorab Gorasp1
Gorasp2 Gosr1 Gosr2 Got1 Got2 Gp6 Gpa33 Gpaa1 Gpalpp1 Gpam Gpank1 Gpat2 Gpat3 Gpat4 Gpatch1 Gpatch11 Gpatch2 Gpatch2l Gpatch3 Gpatch4 Gpatch8 Gpbar1 Gpbp1 Gpbp1l1 Gpc2
Gpc5 Gpcpd1 Gpd1 Gpd1l Gpd2 Gphn Gphr Gpi1 Gpkow Gpn1 Gpn2 Gpn3 Gpnmb Gpr107 Gpr108 Gpr12 Gpr132 Gpr137 Gpr137b Gpr137c Gpr139 Gpr141 Gpr146 Gpr15 Gpr153
Gpr155 Gpr157 Gpr160 Gpr162 Gpr165 Gpr17 Gpr171 Gpr174 Gpr176 Gpr179 Gpr18 Gpr180 Gpr183 Gpr19 Gpr3 Gpr31 Gpr33 Gpr34 Gpr35 Gpr37l1 Gpr55 Gpr61 Gpr65 Gpr84 Gpr85
Gprasp1 Gprasp2 Gprc5a Gprc5c Gprc6a Gprin3 Gps1 Gps2 Gpsm1 Gpsm2 Gpt2 Gpx1 Gpx4 Gpx5 Gpx8 Gramd1a Gramd1b Gramd2a Gramd2b Gramd4 Grap Grb10 Grb14 Grb2 Grcc10
Greb1 Greb1l Grem2 Grhl1 Grhl3 Grid1 Grid2 Grid2ip Grik2 Grik4 Grin1 Grin2d Grina Grip1 Grip2 Gripap1 Grk2 Grk3 Grk4 Grk5 Grk6 Grm1 Grm5 Grm6 Grm8
Grn Grpel1 Grpel2 Grsf1 Grwd1 Gsap Gsdma2 Gsdmc Gsdmd Gsdme Gse1 Gsg1 Gsk3a Gsk3b Gskip Gsn Gspt1 Gsr Gss Gsta4 Gstcd Gstk1 Gstm1 Gstm4 Gstm5
Gstm7 Gsto1 Gsto2 Gstt2 Gstt3 Gstz1 Gsx1 Gtf2a1 Gtf2a2 Gtf2b Gtf2e1 Gtf2e2 Gtf2f1 Gtf2f2 Gtf2h1 Gtf2h2 Gtf2h3 Gtf2h4 Gtf2h5 Gtf2i Gtf2ird1 Gtf2ird2 Gtf3a Gtf3c1 Gtf3c2
Gtf3c3 Gtf3c4 Gtf3c5 Gtf3c6 Gtpbp1 Gtpbp10 Gtpbp2 Gtpbp3 Gtpbp4 Gtpbp6 Gtpbp8 Gtse1 Gtsf1 Gtsf2 Guca2b Gucd1 Gucy1a1 Gucy1b1 Gucy1b2 Gucy2e Guf1 Guk1 Gusb Gvin1 Gxylt1
Gyg1 Gypa Gypc Gys1 Gzf1 Gzma Gzmb Gzme Gzmg H13 H1f1 H1f10 H1f2 H1f3 H1f4 H1f5 H1f7 H1f8 H2-D1 H2-DMb1 H2-DMb2 H2-Eb1 H2-K1 H2-M1 H2-M10.5
H2-M10.6 H2-M3 H2-Ob H2-Q4 H2-Q7 H2-T10 H2-T22 H2-T23 H2-T24 H2ac10 H2ac11 H2ac12 H2ac13 H2ac15 H2ac18 H2ac20 H2ac21 H2ac22 H2ac23 H2ac25 H2ac4 H2ac6 H2ac7 H2ac8 H2aj
H2ax H2az1 H2az2 H2bc12 H2bc14 H2bc18 H2bc21 H2bc22 H2bc27 H2bc3 H2bc4 H2bc7 H2bc9 H3-3a H3c1 H3c2 H4c1 H6pd Habp2 Habp4 Hacd1 Hacd2 Hacd3 Hacd4 Hace1
Hacl1 Hacl2 Hadh Hadha Hadhb Hagh Haghl Hal Hand1 Hand2 Hap1 Harbi1 Hars1 Hars2 Haspin Hat1 Haus1 Haus2 Haus3 Haus4 Haus5 Haus6 Haus7 Haus8 Havcr2
Hax1 Hbb-bs Hbegf Hbp1 Hbq1b Hbs1l Hc Hcar1 Hcar2 Hccs Hcfc1 Hcfc1r1 Hcfc2 Hcls1 Hcst Hdac1 Hdac10 Hdac4 Hdac5 Hdac6 Hdac7 Hdac8 Hdac9 Hdc Hddc2
Hddc3 Hdgf Hdgfl2 Hdhd2 Hdhd3 Hdlbp Hdx Heatr1 Heatr3 Heatr4 Heatr5a Heatr5b Heatr6 Heatr9 Hebp1 Hebp2 Heca Hectd1 Hectd2 Hectd3 Hectd4 Hecw2 Heg1 Helb Hells
Helq Helz Helz2 Hemgn Hemk1 Hemk2 Hepacam2 Hephl1 Herc1 Herc2 Herc3 Herc4 Herc6 Herpud1 Herpud2 Hes1 Hes2 Hes6 Hesx1 Hexa Hexb Hexd Hexim1 Hexim2 Heyl
Hfe Hfm1 Hgd Hgf Hgfac Hgh1 Hgs Hgsnat Hhat Hhex Hhip Hhla1 Hibadh Hibch Hic2 Hid1 Hif1a Hif1an Hif3a Higd1a Higd2a Hikeshi Hilpda Hinfp Hint1
Hint2 Hint3 Hip1 Hip1r Hipk1 Hipk2 Hipk3 Hipk4 Hira Hirip3 Hist1h2ap Hivep1 Hivep2 Hivep3 Hjurp Hk1 Hk3 Hkdc1 Hlcs Hlf Hltf Hlx Hmbox1 Hmbs Hmces
Hmcn1 Hmcn2 Hmg20a Hmg20b Hmga1 Hmga2 Hmgb1 Hmgb2 Hmgb3 Hmgcl Hmgcll1 Hmgcr Hmgcs1 Hmgn2 Hmgn3 Hmgn5 Hmgxb3 Hmgxb4 Hmmr Hmox1 Hmox2 Hmx3 Hnmt Hnrnpa0 Hnrnpa1
Hnrnpa2b1 Hnrnpa3 Hnrnpab Hnrnpc Hnrnpd Hnrnpdl Hnrnpf Hnrnph1 Hnrnph2 Hnrnph3 Hnrnpk Hnrnpl Hnrnpll Hnrnpm Hnrnpr Hnrnpu Hnrnpul1 Hnrnpul2 Hoatz Hoga1 Homer1 Homer3 Homez Hook1 Hook2
Hook3 Hopx Hormad1 Hormad2 Hoxa1 Hoxa10 Hoxa3 Hoxa4 Hoxa7 Hoxa9 Hoxb3 Hoxb4 Hoxb7 Hoxb8 Hoxc10 Hoxc5 Hoxc6 Hoxc8 Hoxd10 Hp1bp3 Hpcal1 Hpd Hpdl Hpf1 Hpgd
Hpgds Hpn Hprt1 Hps1 Hps3 Hps4 Hps5 Hps6 Hpse Hpse2 Hr Hras Hrct1 Hrh1 Hrh2 Hrh4 Hrnr Hrob Hs1bp3 Hs2st1 Hs3st1 Hs3st3a1 Hs3st3b1 Hsbp1 Hsbp1l1
Hscb Hsd11b1 Hsd17b1 Hsd17b10 Hsd17b11 Hsd17b12 Hsd17b14 Hsd17b2 Hsd17b4 Hsd17b7 Hsd3b2 Hsd3b3 Hsd3b7 Hsdl1 Hsdl2 Hsf1 Hsf2 Hsf2bp Hsh2d Hsp90aa1 Hsp90ab1 Hsp90b1 Hspa13 Hspa14 Hspa1a
Hspa1b Hspa1l Hspa2 Hspa4 Hspa4l Hspa5 Hspa8 Hspa9 Hspb6 Hspb7 Hspb9 Hspbap1 Hspbp1 Hspd1 Hspe1 Hsph1 Htatsf1 Htr1a Htr1b Htr2a Htr2b Htr3b Htr4 Htr7 Htra1
Htra2 Htra3 Htra4 Hus1 Hus1b Huwe1 Hvcn1 Hyal1 Hyal2 Hyal3 Hyal5 Hyal6 Hycc1 Hycc2 Hyi Hykk Hyls1 Hyou1 Hypk I0C0044D17Rik Iah1 Iars1 Iars2 Iba57 Ibtk
Ica1 Ica1l Icam1 Icam2 Icam4 Icam5 Ice1 Ice2 Icmt Icos Icosl Id1 Id2 Id3 Ide Idh1 Idh2 Idh3a Idh3b Idh3g Idi1 Idnk Ido2 Ids Idua
Ier2 Ier3 Ier3ip1 Ier5 Ier5l Iffo1 Iffo2 Ifi203 Ifi204 Ifi205 Ifi206 Ifi207 Ifi208 Ifi209 Ifi211 Ifi213 Ifi214 Ifi27 Ifi27l2a Ifi30 Ifi35 Ifi47 Ifih1 Ifit1 Ifit1bl1
Ifit1bl2 Ifit2 Ifit3 Ifit3b Ifitm1 Ifitm10 Ifitm2 Ifitm3 Ifitm6 Ifitm7 Ifna1 Ifna11 Ifna13 Ifna14 Ifna16 Ifna4 Ifna6 Ifnar1 Ifnar2 Ifnb1 Ifng Ifngr1 Ifngr2 Ifnk Ifnl2
Ifnl3 Ifnlr1 Ifrd1 Ifrd2 Ift122 Ift140 Ift172 Ift20 Ift22 Ift25 Ift27 Ift38 Ift43 Ift46 Ift52 Ift54 Ift56 Ift57 Ift70a2 Ift70b Ift74 Ift80 Ift81 Ift88 Iftap
Igbp1 Igf1 Igf1r Igf2bp2 Igf2bp3 Igf2r Igfbp4 Igfbp6 Igflr1 Igfn1 Ighg2b Ighmbp2 Ighv1-23 Ighv1-24 Ighv1-26 Ighv1-31 Ighv1-42 Ighv1-43 Ighv1-47 Ighv1-49 Ighv1-54 Ighv1-58 Ighv1-59 Ighv1-62-1 Ighv1-74
Ighv1-77 Ighv1-78 Ighv1-81 Ighv1-82 Ighv1-84 Ighv10-3 Ighv11-1 Ighv11-2 Ighv2-6-8 Ighv2-7 Ighv3-6 Ighv5-17 Ighv5-9 Ighv6-4 Ighv7-1 Ighv7-4 Ighv8-12 Ighv8-6 Ighv9-4 Igkc Igkv1-88 Igkv10-94 Igkv10-95 Igkv10-96 Igkv11-125
Igkv12-89 Igkv14-100 Igkv15-103 Igkv17-127 Igkv18-36 Igkv2-137 Igkv4-50 Igkv4-51 Igkv4-57-1 Igkv4-59 Igkv4-68 Igkv4-71 Igkv4-72 Igkv4-74 Igkv4-86 Igkv8-19 Igkv8-27 Igkv9-120 Igkv9-124 Iglj1 Iglv1 Igsf11 Igsf23 Igsf3 Igsf6
Igsf8 Igsf9 Igtp Iigp1 Iigp1c Ik Ikbip Ikbkb Ikbke Ikbkg Ikzf2 Ikzf3 Ikzf4 Ikzf5 Il10 Il10ra Il10rb Il12a Il12b Il12rb1 Il12rb2 Il13ra1 Il15 Il15ra Il16
Il17a Il17d Il17f Il17rb Il17rd Il17re Il18 Il18bp Il18r1 Il18rap Il19 Il1a Il1b Il1f9 Il1r1 Il1r2 Il1rap Il1rapl1 Il1rapl2 Il1rl1 Il1rl2 Il1rn Il2 Il20ra Il20rb
Il21 Il21r Il22b Il22ra1 Il22ra2 Il23a Il24 Il27 Il27ra Il2ra Il2rb Il2rg Il31 Il33 Il34 Il36a Il3ra Il4 Il4i1 Il4ra Il5 Il5ra Il6 Il6ra Il6st
Il7 Il7r Il9 Il9r Ildr1 Ildr2 Ilf2 Ilf3 Ilk Ilkap Ilrun Immp1l Immp2l Immt Imp3 Imp4 Impa1 Impa2 Impact Impdh1 Impdh2 Impg2 Inafm1 Inafm2 Inava
Incenp Inf2 Ing1 Ing2 Ing3 Ing4 Ing5 Inhbc Inhca Inip Inka1 Inka2 Ino80 Ino80b Ino80c Ino80d Ino80e Inpp1 Inpp4a Inpp4b Inpp5a Inpp5b Inpp5d Inpp5e Inpp5f
Inpp5k Inppl1 Insc Insig1 Insig2 Insl6 Insm1 Insr Insyn2a Ints1 Ints10 Ints11 Ints12 Ints13 Ints14 Ints2 Ints3 Ints4 Ints5 Ints6 Ints6l Ints7 Ints8 Ints9 Intu
Invs Ip6k1 Ip6k2 Ip6k3 Ipcef1 Ipmk Ipo11 Ipo13 Ipo4 Ipo5 Ipo7 Ipo8 Ipo9 Ipp Ippk Iqcb1 Iqcc Iqce Iqcf1 Iqcg Iqch Iqcj Iqck Iqcm Iqgap1
Iqgap2 Iqgap3 Iqschfp Iqsec1 Iqub Irag1 Irag2 Irak1 Irak1bp1 Irak2 Irak3 Irak4 Ireb2 Irf1 Irf2 Irf2bp1 Irf2bp2 Irf2bpl Irf3 Irf4 Irf5 Irf6 Irf7 Irf8 Irf9
Irgm1 Irgm2 Irgq Irs2 Irs3 Irx2 Irx6 Isca1 Isca2 Iscu Isg15 Isg20 Isg20l2 Isl1 Isl2 Islr2 Isoc1 Isoc2a Isoc2b Ist1 Isy1 Isyna1 Itch Itfg1 Itga1
Itga10 Itga2 Itga3 Itga4 Itga6 Itga8 Itga9 Itgal Itgam Itgav Itgax Itgb1 Itgb1bp1 Itgb1bp2 Itgb2 Itgb3 Itgb3bp Itgb4 Itgb5 Itgb6 Itgb7 Itgb8 Itgbl1 Itih1 Itih2
Itih3 Itih5 Itk Itm2a Itm2c Itpa Itpk1 Itpka Itpkb Itpkc Itpr1 Itpr2 Itpr3 Itprid2 Itprip Itpripl1 Itpripl2 Itsn1 Itsn2 Ivd Ivns1abp Iws1 Izumo1r Izumo4 Jade1
Jade2 Jade3 Jag1 Jagn1 Jak1 Jak2 Jak3 Jakmip1 Jam2 Jaml Jarid2 Jazf1 Jchain Jdp2 Jkamp Jmjd1c Jmjd4 Jmjd6 Jmjd7 Jmjd8 Jmy Josd1 Josd2 Jph1 Jpt1
Jpt2 Jrk Jrkl Jsrp1 Jtb Jun Junb Jup Kalrn Kank1 Kank2 Kansl1 Kansl1l Kansl2 Kansl3 Kantr Kars1 Kat14 Kat2a Kat2b Kat5 Kat6a Kat6b Kat7 Kat8
Katna1 Katnal1 Katnal2 Katnb1 Katnbl1 Katnip Kazald1 Kazn Kbtbd11 Kbtbd2 Kbtbd3 Kbtbd4 Kbtbd6 Kbtbd7 Kbtbd8 Kcmf1 Kcna1 Kcna2 Kcna3 Kcna7 Kcnab1 Kcnab2 Kcnab3 Kcnc3 Kcnd2
Kcnd3 Kcne1 Kcne2 Kcne3 Kcng2 Kcnh3 Kcnh4 Kcnh6 Kcnh8 Kcnip2 Kcnip4 Kcnj10 Kcnj13 Kcnj16 Kcnj2 Kcnj9 Kcnk10 Kcnk13 Kcnk16 Kcnk5 Kcnk6 Kcnmb3 Kcnmb4 Kcnn4 Kcnq2
Kcnq3 Kcnq4 Kcnrg Kcns1 Kcnt1 Kcnt2 Kcnu1 Kcp Kctd10 Kctd11 Kctd12 Kctd12b Kctd13 Kctd14 Kctd15 Kctd16 Kctd18 Kctd19 Kctd2 Kctd20 Kctd21 Kctd3 Kctd4 Kctd5 Kctd6
Kctd7 Kctd9 Kdelr1 Kdelr2 Kdg4 Kdm1a Kdm1b Kdm2b Kdm3a Kdm3b Kdm4a Kdm4b Kdm4c Kdm4d Kdm5a Kdm5b Kdm5c Kdm5d Kdm6a Kdm6b Kdm7a Kdm8 Kdr Kdsr Keap1
Kel Khdc1b Khdc3 Khdc4 Khdrbs1 Khk Khnyn Khsrp Kiaa0100 Kiaa0895 Kidins220 Kif11 Kif13a Kif13b Kif14 Kif15 Kif16b Kif18a Kif18b Kif1a Kif1b Kif20a Kif20b Kif21b Kif22
Kif23 Kif24 Kif26a Kif27 Kif2a Kif2c Kif3a Kif3b Kif3c Kif5b Kif5c Kif6 Kif9 Kifap3 Kifbp Kifc1 Kifc2 Kifc3 Kifc5b Kin Kir3dl2 Kirrel3 Kiss1r Kit Kiz
Klc1 Klc2 Klc3 Klc4 Klf10 Klf11 Klf13 Klf14 Klf16 Klf2 Klf3 Klf4 Klf7 Klf8 Klf9 Klhdc1 Klhdc10 Klhdc2 Klhdc3 Klhdc4 Klhdc8b Klhdc9 Klhl1 Klhl10 Klhl11
Klhl12 Klhl13 Klhl14 Klhl15 Klhl17 Klhl18 Klhl2 Klhl20 Klhl21 Klhl23 Klhl24 Klhl25 Klhl26 Klhl28 Klhl3 Klhl30 Klhl31 Klhl33 Klhl35 Klhl38 Klhl6 Klhl7 Klhl9 Klk1b11 Klk1b16
Klk6 Klk8 Klk9 Klra1 Klra10 Klra17 Klra2 Klra3 Klra5 Klrb1 Klrb1a Klrb1c Klrb1f Klrc1 Klrc2 Klrc3 Klrd1 Klre1 Klrg2 Klrh1 Klri2 Klrk1 Kmo Kmt2a Kmt2b
Kmt2d Kmt2e Kmt5a Kmt5b Kmt5c Kndc1 Knl1 Knop1 Knstrn Kntc1 Kpna1 Kpna2 Kpna3 Kpna4 Kpna6 Kpna7 Kpnb1 Kptn Krabd3 Krcc1 Kremen1 Kremen2 Kri1 Krit1 Krr1
Krt13 Krt25 Krt27 Krt32 Krt5 Krt83 Krt84 Krtap10-31 Krtap10-4 Krtap13-1 Krtap17-1 Krtap19-2 Krtap19-9b Krtap2-20 Krtap2-22 Krtap20-21 Krtap21-1 Krtap31-3 Krtap5-5 Krtap6-5 Krtap6-6 Krtap8-1 Krtap9-21 Krtap9-5 Krtcap2
Krtcap3 Krtdap Ksr1 Ksr2 Kti12 Ktn1 Kxd1 Ky Kyat1 Kyat3 Kynu L1cam L1td1 L2hgdh L3hypdh L3mbtl2 L3mbtl3 Lacc1 Lactb Lactb2 Lag3 Lair1 Lama2 Lama3 Lama4
Lamb1 Lamb2 Lamc2 Lamc3 Lamp1 Lamp2 Lamp5 Lamtor1 Lamtor2 Lamtor3 Lamtor4 Lamtor5 Lancl1 Lancl2 Lap3 Laptm4a Laptm4b Laptm5 Large1 Large2 Larp1 Larp1b Larp4 Larp4b Larp7
Lars1 Lars2 Las1l Lasp1 Lat Lat2 Lats1 Lats2 Lax1 Layn Lbh Lbhd1 Lbp Lbr Lca5 Lca5l Lce1a1 Lce1d Lce1g Lce3f Lce6a Lck Lclat1 Lcmt1 Lcmt2
Lcor Lcorl Lcp1 Lcp2 Lctl Ldaf1 Ldah Ldb1 Ldha Ldhal6b Ldhb Ldlr Ldlrad3 Ldlrad4 Ldlrap1 Lect2 Lef1 Lefty1 Leg1 Lekr1 Lemd1 Lemd2 Lemd3 Leng1 Leng8
Leng9 Leo1 Lepr Leprot Leprotl1 Letm1 Letm2 Letmd1 Lfng Lgals1 Lgals3 Lgals3bp Lgals7 Lgals8 Lgals9 Lgalsl Lgalslb Lgi1 Lgi4 Lgmn Lgr4 Lgr5 Lgr6 Lhfpl2 Lhfpl3
Lhfpl4 Lhfpl6 Lhfpl7 Lhpp Lhx1 Lhx2 Lhx4 Lhx5 Lhx6 Lias Liat1 Lif Lifr Lig1 Lig3 Lig4 Lilra6 Lilrb4a Lilrb4b Lim2 Lima1 Limch1 Limd1 Limd2 Limk1
Limk2 Lims1 Lin28a Lin37 Lin52 Lin54 Lin7b Lin7c Lin9 Lingo1 Lingo2 Lins1 Lipa Lipe Lipf Lipi Lipn Lipo1 Lipt1 Lipt2 Litaf Litafd Lix1 Lix1l Lkaaear1
Llgl1 Llgl2 Llph Lman1 Lman2 Lman2l Lmbr1 Lmbr1l Lmbrd1 Lmbrd2 Lmf1 Lmf2 Lmln Lmna Lmnb1 Lmnb2 Lmo2 Lmo4 Lmo7 Lmod2 Lmtk2 Lmtk3 Lnpep Lnpk Lnx1
Lnx2 Lonp1 Lonp2 Lonrf1 Lonrf3 Loxhd1 Lpar1 Lpar2 Lpar5 Lpar6 Lpcat1 Lpcat2 Lpcat3 Lpcat4 Lpgat1 Lpin1 Lpin2 Lpin3 Lpl Lpo Lpp Lpxn Lratd1 Lratd2 Lrba
Lrch1 Lrch3 Lrch4 Lrfn1 Lrfn2 Lrguk Lrif1 Lrig1 Lrig2 Lrig3 Lrit2 Lrit3 Lrmda Lrp1 Lrp10 Lrp11 Lrp12 Lrp1b Lrp2bp Lrp4 Lrp6 Lrp8 Lrpap1 Lrpprc Lrr1
Lrrc1 Lrrc14 Lrrc14b Lrrc15 Lrrc17 Lrrc18 Lrrc2 Lrrc20 Lrrc23 Lrrc24 Lrrc25 Lrrc27 Lrrc28 Lrrc3 Lrrc34 Lrrc37 Lrrc37a Lrrc39 Lrrc3c Lrrc40 Lrrc41 Lrrc42 Lrrc43 Lrrc45 Lrrc46
Lrrc47 Lrrc49 Lrrc51 Lrrc52 Lrrc56 Lrrc57 Lrrc58 Lrrc59 Lrrc61 Lrrc63 Lrrc66 Lrrc7 Lrrc71 Lrrc73 Lrrc74b Lrrc75a Lrrc75b Lrrc8a Lrrc8b Lrrc8c Lrrc8d Lrrc9 Lrrcc1 Lrrfip1 Lrrfip2
Lrriq3 Lrriq4 Lrrk1 Lrrk2 Lrrn4cl Lrrtm2 Lrrtm3 Lrrtm4 Lrsam1 Lrwd1 Lsamp Lsg1 Lsm1 Lsm10 Lsm11 Lsm12 Lsm14a Lsm14b Lsm3 Lsm4 Lsm5 Lsm6 Lsm7 Lsm8 Lsmem1
Lsp1 Lsr Lss Lst1 Lta Lta4h Ltb4r1 Ltbp1 Ltbp2 Ltbr Ltc4s Ltf Ltk Ltn1 LTO1 Ltv1 Luc7l Luc7l2 Luc7l3 Lum Luzp1 Lxn Ly6a Ly6e Ly6g
Ly6g6c Ly6i Ly6k Ly6m Ly75 Ly86 Ly9 Ly96 Lyar Lyl1 Lyn Lypd6 Lypla1 Lypla2 Lyrm1 Lyrm2 Lyrm4 Lyrm7 Lyrm9 Lyset Lysmd1 Lysmd3 Lysmd4 Lyst Lyz1
Lyz2 Lyzl1 Lyzl4 Lzic Lztfl1 Lztr1 Lzts1 Lzts2 Lzts3 M6pr Mab21l2 Mab21l3 Macc1 Macf1 Macir Maco1 Macrod1 Macrod2 Macroh2a1 Mad1l1 Mad2l1 Mad2l1bp Mad2l2 Madcam1 Madd
Maea Maf Maf1 Mafa Mafb Maff Mafg Mafk Magea13 Mageb16 Mageb3 Maged1 Maged2 Mageh1 Magel2 Magi2 Magi3 Magoh Magohb Magt1 Maip1 Mak Mak16 Malrd1 Malsu1
Malt1 Mamdc4 Maml1 Maml2 Maml3 Mamld1 Mamstr Man1a Man1a2 Man1b1 Man1c1 Man2a1 Man2a2 Man2b1 Man2b2 Man2c1 Manba Manbal Manea Manf Mansc1 Maoa Map10 Map1a Map1lc3a
Map1lc3b Map1s Map2 Map2k1 Map2k2 Map2k4 Map2k5 Map2k6 Map2k7 Map3k1 Map3k10 Map3k12 Map3k14 Map3k15 Map3k2 Map3k20 Map3k3 Map3k4 Map3k5 Map3k6 Map3k7 Map3k7cl Map3k8 Map3k9 Map4
Map4k1 Map4k2 Map4k4 Map4k5 Map6d1 Map7 Map7d1 Map9 Mapda Mapk1 Mapk10 Mapk11 Mapk14 Mapk1ip1 Mapk1ip1l Mapk3 Mapk6 Mapk7 Mapk8 Mapk8ip3 Mapk9 Mapkap1 Mapkapk2 Mapkapk3 Mapkapk5
Mapkbp1 Mapre1 Mapre2 Mapre3 Mapt Marchf1 Marchf10 Marchf5 Marchf6 Marchf7 Marchf8 Marchf9 Marcks Marcksl1 Marco Marf1 Mark2 Mark3 Mark4 Mars1 Mars2 Marveld1 Marveld2 Mas1 Maskbp3
Mast1 Mast2 Mast3 Mast4 Mastl Mat2a Mat2b Matcap1 Matk Matn2 Matn3 Matr3 Mau2 Mavs Max Mbd2 Mbd3 Mbd3l1 Mbd4 Mbd5 Mbd6 Mbip Mblac1 Mblac2 Mbnl1
Mbnl2 Mbnl3 Mboat1 Mboat2 Mboat7 Mbtd1 Mbtps1 Mbtps2 Mc1r Mc5r Mcam Mcat Mcc Mccc1 Mccc2 Mcee Mcemp1 Mcf2l Mcfd2 Mcidas Mcl1 Mcm10 Mcm2 Mcm3 Mcm3ap
Mcm4 Mcm6 Mcm7 Mcm8 Mcmbp Mcmdc2 Mcoln1 Mcoln2 Mcoln3 Mcph1 Mcpt4 Mcrip1 Mcrip2 Mcrs1 Mctp1 Mctp2 Mcts1 Mcts2 Mcu Mcub Mcur1 Mdc1 Mdfi Mdfic Mdga1
Mdga2 Mdh1 Mdh1b Mdh2 Mdk Mdm2 Mdm4 Mdn1 Mdp1 Me2 Mea1 Meaf6 Meak7 Mecom Mecp2 Mecr Med1 Med10 Med12 Med12l Med13 Med13l Med14 Med15 Med16
Med17 Med18 Med19 Med20 Med21 Med22 Med24 Med25 Med26 Med27 Med28 Med29 Med30 Med31 Med4 Med6 Med7 Med8 Med9 Mef2a Mef2c Mef2d Mefv Megf10 Megf11
Megf8 Megf9 Mei1 Mei4 Meig1 Meiob Meioc Meis1 Meis2 Meis3 Melk Memo1 Men1 Mep1a Mep1b Mepce Mertk Mesd Mesp2 Mest Met Metap1 Metap1d Metap2 Metrn
Metrnl Mettl1 Mettl13 Mettl14 Mettl15 Mettl16 Mettl17 Mettl18 Mettl2 Mettl21a Mettl22 Mettl23 Mettl24 Mettl25 Mettl25b Mettl26 Mettl27 Mettl28 Mettl3 Mettl4 Mettl5 Mettl6 Mettl8 Mettl9 Mex3a
Mex3b Mex3c Mex3d Mfap1a Mfap1b Mfap3 Mfap3l Mfap4 Mfap5 Mff Mfge8 Mfhas1 Mfn1 Mfng Mfsd1 Mfsd11 Mfsd12 Mfsd2a Mfsd6 Mfsd6l Mfsd8 Mga Mgam Mgarp Mgat1
Mgat2 Mgat4a Mgat4b Mgat4c Mgat4d Mgat4e Mgat4f Mgat5 Mgat5b Mgl2 Mgll Mgme1 Mgmt Mgrn1 Mgst1 Mgst2 Mgst3 Mia2 Mia3 Mib1 Mib2 Mical1 Mical2 Micall1 Micall2
Micos10 Micos13 Micu1 Micu2 Micu3 Mid1 Mid1ip1 Mid2 Mideas Midn Mief1 Mief2 Mien1 Mier1 Mier3 Mif Mif4gd Miga1 Miga2 Miip Milr1 Mims1 Mims2 Mindy1 Mindy2
Mindy3 Mindy4 Mindy4b-ps Mink1 Minpp1 Mios Miox Mipep Mipol1 Mis18a Mis18bp1 Misfa Misp Misp3 Mitd1 Mitf Mix23 Mki67 Mkks Mkln1 Mknk1 Mknk2 Mkrn1 Mkrn2 Mkrn2os
Mks1 Mkx Mlec Mlf1 Mlf2 Mlh1 Mlh3 Mlip Mlkl Mllt1 Mllt10 Mllt11 Mllt3 Mllt6 Mlst8 Mlx Mlxip Mlycd Mmaa Mmab Mmachc Mmadhc Mmd Mmd2 Mme
Mmgt1 Mmgt2 Mmp10 Mmp11 Mmp12 Mmp13 Mmp16 Mmp17 Mmp19 Mmp1a Mmp2 Mmp21 Mmp23 Mmp27 Mmp7 Mmp8 Mmrn1 Mms19 Mms22l Mmut Mnat1 Mnd1 Mndal Mnmip1 Mns1
Mnt Moap1 Mob1a Mob1b Mob2 Mob3a Mob3b Mob3c Mob4 Mocos Mocs1 Mocs2 Mocs3 Mogat1 Mogs Mok Mon1a Mon1b Mon2 Morc2a Morc3 Morc4 Morf4l1 Morf4l2 Morn1
Morn2 Morn3 Morn5 Mosmo Mospd1 Mospd2 Mospd3 Mov10 Mov10l1 Mpc1 Mpc2 Mpdu1 Mpeg1 Mpg Mphosph10 Mphosph6 Mphosph8 Mphosph9 Mpi Mpig6b Mplkip Mpnd Mpp1 Mpp2 Mpp3
Mpp4 Mpp7 Mppe1 Mpped2 Mprip Mpst Mptx1 Mpv17 Mpv17l Mpv17l2 Mpz Mpzl1 Mpzl2 Mpzl3 Mr1 Mrc1 Mre11a Mrfap1 Mrgbp Mrgpra1 Mrgprb3 Mri1 Mrm1 Mrm2 Mrm3
Mrnip Mro Mroh1 Mroh2a Mroh2b Mroh3 Mroh4 Mroh7 Mroh8 Mrpl1 Mrpl10 Mrpl11 Mrpl12 Mrpl13 Mrpl14 Mrpl15 Mrpl16 Mrpl17 Mrpl18 Mrpl19 Mrpl2 Mrpl20 Mrpl21 Mrpl22 Mrpl23
Mrpl24 Mrpl27 Mrpl28 Mrpl3 Mrpl30 Mrpl32 Mrpl33 Mrpl34 Mrpl35 Mrpl36 Mrpl37 Mrpl38 Mrpl39 Mrpl4 Mrpl40 Mrpl41 Mrpl42 Mrpl43 Mrpl44 Mrpl45 Mrpl46 Mrpl47 Mrpl48 Mrpl49 Mrpl50
Mrpl51 Mrpl52 Mrpl53 Mrpl54 Mrpl55 Mrpl57 Mrpl58 Mrpl9 Mrps10 Mrps11 Mrps12 Mrps14 Mrps15 Mrps16 Mrps17 Mrps18a Mrps18c Mrps2 Mrps21 Mrps22 Mrps23 Mrps24 Mrps25 Mrps26 Mrps27

Transcription factor: Stat6 (signal transducer and activator of transcription 6)
